Organism: Mus musculus
Source: miEAA, miRTarBase mature

microRNAs (4):
- mmu-miR-3092-3p
- mmu-miR-3106-5p
- mmu-miR-546
- mmu-miR-24-3p

microRNA set: Klhdc9
